Organism: Caenorhabditis elegans
Source: WormEnrichr library GO Molecular Function GeneRIF Predicted zscore
Set type: genes predicted for the term from their co-expression with genes already linked to it

Genes (200):
aakg-1, adm-2, akap-1, ama-1, attf-3, B0511.12, B0546.3, bltp-2, bris-1, C01F1.6, C24A8.6, C44H9.5, camt-1, cdh-1, cdk-12, cebp-1, ced-7, clp-4, cls-3, cpt-1, cyld-1, daf-2, daf-4, daf-5, daf-8,
dgk-4, dgk-5, dhhc-8, dip-2, dkf-2, dmsr-8, dock-11, dyn-1, efr-3, egl-10, egl-27, egl-4, egl-8, epg-5, F09E5.10, F28C1.3, F53C11.5, F54B3.1, F56C9.10, fnip-2, frpr-19, gck-4, gcy-19, gei-17, gldi-3,
gpcp-1, grk-2, hda-4, hecd-1, hgap-2, hmp-2, hpo-11, hum-1, ida-1, ikke-1, ilcr-1, ipla-2, itsn-1, jac-1, jip-1, K09F6.10, K09F6.9, K10C3.4, K11H12.9, kin-4, klp-4, lat-1, let-363, let-765, lin-14,
lin-59, lrk-1, lrp-2, lst-6, M03C11.3, M04F3.5, magi-1, mca-3, mgl-2, mig-38, mnk-1, mpz-1, mrck-1, mtm-10, nca-2, ncr-1, nhl-2, nhr-6, nhr-88, nog-1, nrx-1, nte-1, nxf-1, olrn-1, osm-1,
osm-3, pad-1, par-1, pcf-11, pde-2, pde-3, pezo-1, phka-1, phkb-1, piki-1, pis-1, plc-1, pld-1, plx-1, pmr-1, ppk-3, pqn-87, ptc-1, ptp-3, qui-1, R04E5.8, R11D1.1, rabx-5, rbc-1, rbc-2,
rbf-1, rig-4, rimb-1, rpi-2, rpm-1, rrf-2, sax-2, sax-7, scav-2, scpr-1, scrm-1, sel-2, set-16, skn-1, sma-9, smg-1, snf-6, snx-27, ssl-1, T04C9.1, T24B8.7, T28B11.1, tag-77, tat-1, tbc-14,
tbc-8, tbc-9, ten-1, toe-4, tol-1, tra-2, trk-1, trpp-9, tsct-2, ttc-7, tub-2, twk-2, ubc-8, ubr-4, unc-11, unc-16, unc-2, unc-26, unc-31, unc-33, unc-34, unc-40, unc-51, unc-53, unc-73,
unc-79, vab-1, vhp-1, vps-11, vps-15, vps-50, W07E11.1, wdfy-3, xpo-1, Y32H12A.8, Y39G10AR.11, Y43F8C.3, Y50D7A.8, Y54G2A.26, Y57G11C.18, Y71G10AR.4, Y71H2B.8, Y75B8A.13, Y79H2A.3, zfp-1, ZK688.5, zoo-1, ztf-17, ztf-7, zyg-9

Set: phosphatidylinositol phosphate binding (GO:1901981)
